Disease: Meckel syndrome 4
Species: Xenopus tropicalis
Database: Alliance of Genome Resources disease annotations
Description: A Meckel syndrome that has material basis in an autosomal recessive mutation of the CEP290 gene on chromosome 12q21.32.
Identifier: DOID:0070118
Synonyms: Meckel-Gruber Syndrome, Type 4; Meckel syndrome type 4; MKS4
Parent terms: is a Meckel syndrome; is a polycystic kidney disease; is a polydactyly; is a Encephalocele
Evidence codes: IEA electronic annotation

Associated genes (1):
- cep290 (centrosomal protein 290): implicated via orthology, IEA based on CEP290 (Hsa)
